Hbs1l
Mus musculus, miEAA, NPInter mature

microRNAs (15):
- mmu-miR-125b-2-3p
- mmu-miR-1905
- mmu-miR-191-3p
- mmu-miR-201-5p
- mmu-miR-224-5p
- mmu-miR-30a-3p
- mmu-miR-30b-3p
- mmu-miR-30c-2-3p
- mmu-miR-30d-5p
- mmu-miR-30e-3p
- mmu-miR-322-3p
- mmu-miR-338-3p
- mmu-miR-342-3p
- mmu-miR-384-3p
- mmu-miR-873a-5p
